Gene list: Protein R deficiency
Species: Homo sapiens
Database: Enrichr library Rare Diseases GeneRIF Gene Lists
Set type: genes associated with a disease
Resource: https://www.ncbi.nlm.nih.gov/gene/about-generif

Genes (198):
TNF, MMP12, F12, FOXO1, ADAMTS13, SLC19A1, NOS2, GH1, NFE2L2, FCGR3A, G6PD, TPSB2, IFNG, BTK, CYP2R1, TNFSF13, LPIN1, NRG1, TLR4, ARID1A, CYP11B1, CYP2D6, BDKRB2, MIR33A, SOCS1,
A2M, F7, FLT1, F13A1, NPPB, EIF2AK2, PLA2G7, NOS3, LEPR, AURKA, PROP1, PTPN1, SCD, RHOA, PROZ, HSPB1, SLC40A1, GHR, ATP1A1, KEAP1, MASP2, SENP1, POMC, PLXNC1, RSPO3,
CYP24A1, PTH, CYP27B1, TNFRSF13C, LPL, KRAS, SURF1, BRCA2, SELP, GHRL, IL1B, CETP, IGFALS, F10, F2, KL, ERBB2, FCN3, APOA1, SPP1, PON1, SELENOP, VDR, BID, ESR1,
P2RX7, VAMP7, LEP, SHH, SFTPD, HAMP, HBB, DRD2, TNFRSF11B, SLC22A5, MTOR, TP53, PKLR, HIF1A, IL6, ADARB1, FGF23, OCLN, STAT3, NOX4, CTNNB1, HMGB1, GDF15, KIR2DL2, IL10,
S100A9, TF, AGTR1, F5, GC, CRP, SLC25A13, TPSAB1, CAMP, MMP3, GHRHR, SMPD1, AKT1, SHBG, PLAT, FOLR1, TLR2, IFNGR1, LAPTM5, ESR2, BCL2L1, CD36, HK1, MBL2, APOB,
AGER, LAMA2, PRKDC, SOST, MIR33B, SHOX, MTHFR, GAA, PROS1, AR, SGPL1, LGR4, EGFR, KNG1, PCBP1, MSRB3, DMD, CYP21A2, IDS, ABCA1, PROC, TPH2, MRE11, BMPR2, TERT,
IL17A, MAD2L1, ELAVL1, ITGAM, GRIA2, ITGB1, VEGFA, NAMPT, PCSK9, ADIPOQ, CYBB, CD274, APOA5, MMP1, ATF4, F8, FXN, APOE, RETN, CDKN2B, SLC2A1, MTR, NLRP3, NR3C1, IGFBP3,
HFE, AHSG, LCAT, PTEN, BAX, TGFB1, ACTN3, ADAM17, IKBKB, BCL2, PPARA, TNFSF13B, MRPL58, IGF1, TFRC, NR3C2, SERPINA1, KIR2DS2, VWF, S100A8, FLG, YAP1, EPO
